enzyme binding
Homo sapiens, miEAA, miRPathDB GO Molecular function mature

microRNAs (150):
hsa-miR-29a-3p, hsa-miR-615-3p, hsa-miR-31-5p, hsa-miR-34a-5p, hsa-miR-195-5p, hsa-miR-155-5p, hsa-miR-144-3p, hsa-miR-509-3-5p, hsa-miR-15a-5p, hsa-miR-1296-5p, hsa-miR-197-3p, hsa-miR-519a-3p, hsa-miR-505-3p, hsa-miR-93-3p, hsa-miR-100-5p, hsa-miR-23b-3p, hsa-miR-744-5p, hsa-miR-20a-5p, hsa-miR-6068, hsa-miR-223-3p, hsa-miR-130b-3p, hsa-miR-128-3p, hsa-miR-106b-5p, hsa-miR-34c-5p, hsa-miR-4278,
hsa-miR-126-3p, hsa-let-7a-5p, hsa-miR-199a-5p, hsa-miR-24-3p, hsa-miR-196b-5p, hsa-miR-200b-3p, hsa-miR-1229-3p, hsa-miR-331-3p, hsa-miR-6873-5p, hsa-miR-92a-1-5p, hsa-miR-519d-3p, hsa-miR-1180-3p, hsa-miR-4504, hsa-miR-148a-3p, hsa-miR-92a-3p, hsa-miR-30e-3p, hsa-miR-518c-3p, hsa-miR-8085, hsa-miR-497-5p, hsa-miR-423-5p, hsa-miR-30b-5p, hsa-miR-222-3p, hsa-miR-101-3p, hsa-miR-484, hsa-miR-939-5p,
hsa-miR-486-3p, hsa-miR-142-3p, hsa-let-7a-2-3p, hsa-miR-27b-3p, hsa-miR-96-5p, hsa-miR-17-5p, hsa-miR-218-5p, hsa-miR-193b-3p, hsa-miR-423-3p, hsa-miR-429, hsa-miR-21-5p, hsa-miR-23a-3p, hsa-miR-451a, hsa-miR-1343-5p, hsa-miR-3175, hsa-miR-206, hsa-miR-574-3p, hsa-miR-424-5p, hsa-miR-625-3p, hsa-miR-491-5p, hsa-miR-4723-5p, hsa-miR-342-3p, hsa-miR-33a-5p, hsa-miR-7111-5p, hsa-miR-584-3p,
hsa-miR-140-5p, hsa-miR-2467-5p, hsa-miR-3150a-3p, hsa-miR-494-3p, hsa-miR-221-3p, hsa-miR-4756-5p, hsa-miR-204-5p, hsa-miR-106b-3p, hsa-miR-324-3p, hsa-miR-19b-3p, hsa-miR-195-3p, hsa-miR-9-5p, hsa-miR-3692-3p, hsa-miR-135b-5p, hsa-miR-6870-5p, hsa-miR-92b-3p, hsa-let-7g-3p, hsa-miR-196a-5p, hsa-miR-503-5p, hsa-miR-183-5p, hsa-miR-708-5p, hsa-miR-5010-5p, hsa-miR-30d-5p, hsa-miR-519c-3p, hsa-miR-203a-3p,
hsa-miR-146a-5p, hsa-miR-214-3p, hsa-miR-125a-5p, hsa-miR-30e-5p, hsa-miR-215-5p, hsa-miR-191-5p, hsa-miR-135a-5p, hsa-miR-103a-3p, hsa-miR-4791, hsa-miR-15b-5p, hsa-miR-378a-3p, hsa-miR-625-5p, hsa-miR-138-5p, hsa-miR-182-5p, hsa-miR-519b-3p, hsa-miR-29b-3p, hsa-miR-22-3p, hsa-miR-493-3p, hsa-miR-106a-5p, hsa-miR-449a, hsa-miR-211-5p, hsa-miR-20b-5p, hsa-miR-93-5p, hsa-miR-3201, hsa-miR-18a-5p,
hsa-miR-19a-3p, hsa-miR-6825-5p, hsa-miR-583, hsa-miR-125b-5p, hsa-miR-1226-3p, hsa-miR-145-5p, hsa-miR-30a-5p, hsa-miR-200c-3p, hsa-miR-6731-5p, hsa-miR-205-5p, hsa-miR-149-5p, hsa-miR-27a-3p, hsa-miR-877-5p, hsa-miR-4525, hsa-let-7c-5p, hsa-miR-1-3p, hsa-miR-324-5p, hsa-miR-133b, hsa-miR-6805-5p, hsa-let-7b-5p, hsa-miR-16-5p, hsa-miR-3928-3p, hsa-miR-6763-5p, hsa-miR-30c-5p, hsa-miR-29c-3p
